# potassium ion transport

Organism: Aspergillus nidulans FGSC A4
Source: Gene Ontology annotations
Aspect: biological process
Evidence codes: IBA biological aspect of ancestor; IEA electronic annotation

The directed movement of potassium ions (K+) into, out of or within a cell, or between cells, by means of some agent such as a transporter or pore.

Genes annotated directly (1):
- ANIA_06986 (calcium/hydrogen antiporter): involved in, IEA

Genes annotated directly: involved in, IBA (4):
- ANIA_06642 (Na(+)-exporting P-type ATPase enaA)
- ANIA_01022 (uncharacterized protein)
- ANIA_01628 (Na(+)-exporting P-type ATPase enaB)
- ANIA_10982 (putative potassium/sodium P-type ATPase)

Further genes annotated to more specific terms (8):
- ANIA_02288 (bifunctional K:H/Na:H antiporter NHX1)
- ANIA_01290 (Kha1p)
- ANIA_10136 (putative potassium transporter)
- ANIA_04478 (putative cation chloride cotransporter)
- ANIA_05636 (protein trkA)
- ANIA_10235 (uncharacterized protein)
- ANIA_07250 (protein nha1)
- ANIA_08029 (protein trkB)

Identifier: GO:0006813
Synonyms: cellular potassium ion transport
Parent terms: is a metal ion transport
Child terms with annotated genes: potassium ion transmembrane transport (11)
